Organism: Homo sapiens
Source: Harmonizome dataset GO Biological Process Annotations 2025
Set type: biological process
Association: gene-biological process associations from curated gene annotations
Measurement: association by literature curation

Genes (48):
- BMP10 (bone morphogenetic protein 10)
- SMAD6 (SMAD family member 6)
- RGMA (repulsive guidance molecule BMP co-receptor a)
- MEGF8 (multiple EGF like domains 8)
- POU5F1 (POU class 5 homeobox 1)
- SMAD9 (SMAD family member 9)
- BMP4 (bone morphogenetic protein 4)
- PDCD4 (programmed cell death 4)
- AMHR2 (anti-Mullerian hormone receptor type 2)
- SMAD5 (SMAD family member 5)
- BMP2 (bone morphogenetic protein 2)
- SLC39A5 (solute carrier family 39 member 5)
- USP15 (ubiquitin specific peptidase 15)
- SACK1G (scaffolding CK1 anchoring protein G)
- GDF2 (growth differentiation factor 2)
- SMAD1 (SMAD family member 1)
- TGFBR3 (transforming growth factor beta receptor 3)
- TMEM100 (transmembrane protein 100)
- USP9X (ubiquitin specific peptidase 9 X-linked)
- USP9Y (ubiquitin specific peptidase 9 Y-linked)
- ENG (endoglin)
- TMEM119 (transmembrane protein 119)
- ACVR2B (activin A receptor type 2B)
- BMPR1B (bone morphogenetic protein receptor type 1B)
- GDF5 (growth differentiation factor 5)
- ACVRL1 (activin A receptor like type 1)
- DLX5 (distal-less homeobox 5)
- RUNX2 (RUNX family transcription factor 2)
- GDF6 (growth differentiation factor 6)
- CHRD (chordin)
- HIVEP1 (HIVEP zinc finger 1)
- BMP6 (bone morphogenetic protein 6)
- GDF7 (growth differentiation factor 7)
- SCX (scleraxis bHLH transcription factor)
- RGMB (repulsive guidance molecule BMP co-receptor b)
- BMPR1A (bone morphogenetic protein receptor type 1A)
- MAPK3 (mitogen-activated protein kinase 3)
- DDX5 (DEAD-box helicase 5)
- BMP7 (bone morphogenetic protein 7)
- BMPR2 (bone morphogenetic protein receptor type 2)
- SMAD4 (SMAD family member 4)
- BMP5 (bone morphogenetic protein 5)
- SMURF1 (SMAD specific E3 ubiquitin protein ligase 1)
- HFE (homeostatic iron regulator)
- ACVR2A (activin A receptor type 2A)
- HJV (hemojuvelin BMP co-receptor)
- PPARG (peroxisome proliferator activated receptor gamma)
- ACVR1 (activin A receptor type 1)

Set: BMP signaling pathway
A series of molecular signals initiated by the binding of a member of the BMP (bone morphogenetic protein) family to a receptor on the surface of a target cell, and ending with regulation of a downstream cellular process, e.g. transcription. (Gene Ontology, GO_0030509)
Link: http://amigo.geneontology.org/amigo/term/GO:0030509
